Organism: Arabidopsis thaliana
Source: Gene Ontology annotations
Aspect: molecular function
Evidence codes: IBA biological aspect of ancestor; IEA electronic annotation

Genes annotated directly: enables, IEA; IBA (9):
AT4G36945, AT4G34930, AT5G67130, AT4G38690, AT1G49740, AT3G19310, AT1G13680, GDPD3, AT4G34920

Genes annotated directly: enables, IEA (22):
- PLC4 (phosphatidylinositol-speciwc phospholipase C4)
- SVL3 (SHV3-like 3)
- SVL4 (SHV3-like 4)
- GDPD2 (PLC-like phosphodiesterases superfamily protein)
- GDPD6 (PLC-like phosphodiesterases superfamily protein)
- PLC1 (phospholipase C1)
- PLC2 (phospholipase C 2)
- AT2G40116 (Phosphoinositide-specific phospholipase C family protein)
- SHV3 (PLC-like phosphodiesterase family protein)
- SVL2 (SHV3-like 2)
- GDPD5 (PLC-like phosphodiesterases superfamily protein)
- PLC5 (phosphatidylinositol-speciwc phospholipase C5)
- SRG3 (senescence-related gene 3)
- GDPD4 (PLC-like phosphodiesterases superfamily protein)
- SVL5 (SHV3-like 5)
- PLC8 (phosphatidylinositol-speciwc phospholipase C8)
- PLC9 (phosphatidylinositol-speciwc phospholipase C9)
- SNC4 (suppressor of npr1-1 constitutive 4)
- AT5G07400 (forkhead-associated domain-containing protein / FHA domain-containing protein)
- TDP1 (tyrosyl-DNA phosphodiesterase-like protein)
- SVL1 (SHV3-like 1)
- AT3G55940 (Phosphoinositide-specific phospholipase C family protein)

Genes annotated directly: enables, IBA (4):
ARP AT3G48425 AT4G03610 AT4G36050

Further genes annotated to more specific terms (23):
- AT1G11800 (endonuclease/exonuclease/phosphatase family protein)
- AT1G48360 (zinc ion binding/nucleic acid binding/hydrolase)
- AT4G18930 (RNA ligase/cyclic nucleotide phosphodiesterase family protein)
- AT4G18940 (RNA ligase/cyclic nucleotide phosphodiesterase family protein)
- AT4G24730 (manganese-dependent ADP-ribose/CDP-alcohol diphosphatase-like protein)
- NPC1 (non-specific phospholipase C1)
- NPC2 (non-specific phospholipase C2)
- NPC4 (non-specific phospholipase C4)
- NPC5 (non-specific phospholipase C5)
- NPC6 (non-specific phospholipase C6)
- NUDT7 (MutT/nudix family protein)
- PLDALPHA1 (phospholipase D alpha 1)
- PLDALPHA2 (phospholipase D alpha 2)
- PLDALPHA3 (phospholipase D alpha 3)
- PLDBETA1 (phospholipase D beta 1)
- PLDBETA2 (phospholipase D beta 2)
- PLDDELTA (phospholipase D delta)
- PLDEPSILON (phospholipase D alpha 4)
- PLDGAMMA1 (phospholipase D gamma 1)
- PLDGAMMA2 (phospholipase D gamma 2)
- PLDGAMMA3 (phospholipase D gamma 3)
- PLDP1 (phospholipase D P1)
- PLDP2 (phospholipase D P2)

GO term: phosphoric diester hydrolase activity
Catalysis of the hydrolysis of a phosphodiester to give a phosphomonoester and a free hydroxyl group.
Identifier: GO:0008081
Parent terms: is a phosphoric ester hydrolase activity
Child terms with annotated genes: cyclic-nucleotide phosphodiesterase activity (4); phosphodiesterase I activity (2); C-type glycerophospholipase activity (13); D-type glycerophospholipase activity (12); glycerophosphodiester phosphodiesterase activity (13); tyrosyl-DNA phosphodiesterase activity (2)
